Organism: Homo sapiens
Source: Enrichr library GeDiPNet 2023
Set type: genes associated with a disease
Resource: http://gedipnet.bicnirrh.res.in/

Genes (51):
- ADAM17 (ADAM metallopeptidase domain 17)
- AHR (aryl hydrocarbon receptor)
- ALOX5 (arachidonate 5-lipoxygenase)
- BACH2 (BACH transcriptional regulator 2)
- CARMIL2 (capping protein regulator and myosin 1 linker 2)
- CASP10 (caspase 10)
- CHEK2 (checkpoint kinase 2)
- CIITA (class II major histocompatibility complex transactivator)
- FAS (Fas cell surface death receptor)
- FASLG (Fas ligand)
- FERMT1 (FERM domain containing kindlin 1)
- FOXP3 (forkhead box P3)
- GCG (glucagon)
- GHRL (ghrelin and obestatin prepropeptide)
- GPIHBP1 (glycosylphosphatidylinositol anchored high density lipoprotein binding protein 1)
- HLA-DQA1 (major histocompatibility complex, class II, DQ alpha 1)
- HLA-DQA2 (major histocompatibility complex, class II, DQ alpha 2)
- HMOX1 (heme oxygenase 1)
- HPS1 (HPS1 biogenesis of lysosomal organelles complex 3 subunit 1)
- IFNG (interferon gamma)
- IGF1 (insulin like growth factor 1)
- IL10 (interleukin 10)
- IL17A (interleukin 17A)
- IL1B (interleukin 1 beta)
- IL4 (interleukin 4)
- IL6 (interleukin 6)
- LRBA (LPS responsive beige-like anchor protein)
- MADCAM1 (mucosal vascular addressin cell adhesion molecule 1)
- MIF (macrophage migration inhibitory factor)
- MPO (myeloperoxidase)
- NAMPT (nicotinamide phosphoribosyltransferase)
- NCF4 (neutrophil cytosolic factor 4)
- NOS2 (nitric oxide synthase 2)
- POLA1 (DNA polymerase alpha 1, catalytic subunit)
- PRKCD (protein kinase C delta)
- PTGS2 (prostaglandin-endoperoxide synthase 2)
- RASGRP1 (RAS guanyl releasing protein 1)
- RELA (RELA proto-oncogene, NF-kB subunit)
- RFX5 (regulatory factor X5)
- RFXANK (regulatory factor X associated ankyrin containing protein)
- RFXAP (regulatory factor X associated protein)
- SIRT1 (sirtuin 1)
- SKIC2 (SKI2 subunit of superkiller complex)
- SKIC3 (SKI3 subunit of superkiller complex)
- SRC (SRC proto-oncogene, non-receptor tyrosine kinase)
- TGFB1 (transforming growth factor beta 1)
- TIMP3 (TIMP metallopeptidase inhibitor 3)
- TNF (tumor necrosis factor)
- TST (thiosulfate sulfurtransferase)
- XIAP (X-linked inhibitor of apoptosis)
- ZAP70 (zeta chain of T cell receptor associated protein kinase 70)

Gene list: Colitis
